extracellular matrix protein binding (GO:1990430)
Homo sapiens, miEAA, GO Annotations indirect mature

microRNAs (88):
- hsa-miR-3941
- hsa-miR-148b-3p
- hsa-miR-27b-5p
- hsa-miR-4501
- hsa-miR-548au-5p
- hsa-miR-367-3p
- hsa-miR-548ak
- hsa-miR-20a-5p
- hsa-miR-656-3p
- hsa-miR-362-3p
- hsa-miR-548n
- hsa-miR-548c-3p
- hsa-miR-652-5p
- hsa-miR-1279
- hsa-miR-548as-5p
- hsa-miR-93-5p
- hsa-miR-148a-3p
- hsa-miR-154-3p
- hsa-miR-548l
- hsa-miR-4325
- hsa-miR-577
- hsa-miR-548w
- hsa-miR-3613-3p
- hsa-miR-335-5p
- hsa-miR-196a-5p
- hsa-miR-548c-5p
- hsa-miR-4436b-5p
- hsa-miR-548b-5p
- hsa-miR-142-3p
- hsa-miR-487a-3p
- hsa-miR-548ad-5p
- hsa-miR-6736-3p
- hsa-miR-21-5p
- hsa-miR-548o-5p
- hsa-miR-6509-3p
- hsa-miR-548d-5p
- hsa-miR-4257
- hsa-miR-5010-3p
- hsa-miR-302f
- hsa-miR-4263
- hsa-miR-548ap-5p
- hsa-miR-218-5p
- hsa-miR-5094
- hsa-miR-548bb-5p
- hsa-miR-4668-5p
- hsa-miR-17-5p
- hsa-miR-548aq-5p
- hsa-miR-92b-3p
- hsa-miR-6847-5p
- hsa-miR-3924
- hsa-miR-548j-5p
- hsa-miR-26b-5p
- hsa-miR-590-5p
- hsa-miR-548i
- hsa-miR-92a-3p
- hsa-miR-192-5p
- hsa-miR-7703
- hsa-miR-6515-3p
- hsa-miR-152-3p
- hsa-miR-32-5p
- hsa-miR-4789-5p
- hsa-miR-215-5p
- hsa-miR-3133
- hsa-miR-559
- hsa-miR-376b-3p
- hsa-miR-5000-5p
- hsa-miR-603
- hsa-miR-548h-5p
- hsa-miR-548y
- hsa-miR-186-5p
- hsa-miR-6507-5p
- hsa-miR-329-3p
- hsa-miR-363-3p
- hsa-miR-548ab
- hsa-miR-376a-3p
- hsa-miR-548a-5p
- hsa-miR-2113
- hsa-miR-25-3p
- hsa-miR-548ar-5p
- hsa-miR-548ay-5p
- hsa-miR-19b-1-5p
- hsa-miR-124-3p
- hsa-miR-548ae-5p
- hsa-miR-8485
- hsa-miR-576-5p
- hsa-miR-145-5p
- hsa-miR-758-3p
- hsa-miR-548am-5p
